Set: ARHGAP36
Species: Homo sapiens
Database: Enrichr library BioPlex 2017
Set type: proteins that physically interact with the named protein or belong to its complex
Resource: http://bioplex.hms.harvard.edu/

Genes (13):
- PTPRD (protein tyrosine phosphatase receptor type D)
- TTC19 (tetratricopeptide repeat domain 19)
- PJA2 (praja ring finger ubiquitin ligase 2)
- CAND2 (cullin associated and neddylation dissociated 2 (putative))
- PREPL (prolyl endopeptidase like)
- ATG2B (autophagy related 2B)
- STOM (stomatin)
- TUBA3C (tubulin alpha 3c)
- TARBP2 (TARBP2 subunit of RISC loading complex)
- MAGED4B (MAGE family member D4B)
- APOD (apolipoprotein D)
- CLU (clusterin)
- MUCL1 (mucin like 1)
